Disease: X-Linked immunodeficiency 74
Species: Xenopus tropicalis
Database: Alliance of Genome Resources disease annotations
Description: A T cell deficiency characterized by severe respiratory insufficiency in response to infection with the COVID19 coronavirus and impaired signaling through the TLR7 pathway that has material basis in hemizygous mutation in the TLR7 gene on chromosome Xp22.2.
Identifier: DOID:0112063
Synonyms: COVID19-related immunodeficiency-74, X-linked; IMD74; Immunodeficiency 74; Immunodeficiency 74, COVID19-related; respiratory insufficiency due to SARS-CoV-2 viral infection; TLR7 deficiency
Parent terms: is a X-linked recessive disease; is a COVID-19; is a T cell deficiency
Evidence codes: IEA electronic annotation

Associated genes (1):
- tlr7 (toll like receptor 7): implicated via orthology, IEA based on TLR7 (Hsa)
